GO term: syntaxin binding
Species: Gallus gallus
Database: Gene Ontology annotations
Description: Binding to a syntaxin, a SNAP receptor involved in the docking of vesicles.
Identifier: GO:0019905
Parent terms: is a SNARE binding
Child terms with annotated genes: syntaxin-1 binding (6)
Aspect: molecular function
Evidence codes: IBA biological aspect of ancestor

Genes annotated directly: enables, IBA (7):
SCFD1, SNAP29, STXBP4, STXBP5L, VAMP1, VAMP3, VPS54

Further genes annotated to more specific terms (6):
A0A8V0Y343, LOC415414, SNAP25, STXBP1, UNC13A, VAMP2
